PATZ1 (POZ/BTB and AT hook containing zinc finger 1)
Homo sapiens, ChEA3 tissue library, all tissues

Content: genes co-expressed with the factor in samples of this tissue

Co-expressed genes (300):
CBX2 SALL2 HNRNPA0 TCF3 PIP4K2B KCTD15 SMARCA4 ILF3 MARCKSL1 ASTN1 RCC2 RCOR2 GPATCH8 TRIM28 SMARCD1 SMO PRR12 ZBTB12 FBXL19 LRRN1 PLCG1 TRAF4 SOX12 PRRC2B CHD4
DDR1 HNRNPA1 MTA1 VANGL2 EHMT2 MIDN SOX2 EEF2 UBTF SSBP3 MAZ RBM15B SEPHS1 TEAD2 N4BP3 BCL9 RP11-19G24.2 KHSRP CPSF1 ZNF48 ZNF423 ZNF219 KDM1A RNF44 REPIN1
CTD-2027I19.2 SYNGAP1 ADGRL1 MDK DCAF15 KHDRBS1 TRIM24 PCGF2 ZMYM3 JPT2 SPINDOC HCFC1 SUPT16H B4GALNT4 EEF1A1 LIN28A KDM2B RP5-1041C10.3 RPS15A TSPAN11 PTBP1 INTS1 GATAD2A ZCCHC3 TRIM71
CACHD1 SREBF2 FBRSL1 SBK1 POM121 IGF2BP1 PRRC2A TBC1D16 SF1 CAD EFS NKAIN1 HNRNPUL1 LMNB1 NLGN2 RPS11 HNRNPL CCAR2 PTOV1 LLGL1 BAG6 HIP1 EEF1G EP400 STRN4
NIPSNAP1 CSNK1E U2AF2 SALL1 NACC1 SFPQ SMARCC1 PBX2 ARVCF CHERP TCAF2P1 SMARCD2 POU3F4 RNF112 BTBD2 UBA1 GLDC HNRNPD LSM14B CAMSAP3 NOP53 GTF2I POU5F1 AFDN CLDN6
NEO1 SCRIB TUBB CPSF7 ARID3B POM121C MLLT1 BRD1 HS6ST1 FAM171A2 PHF21B OBSL1 PLPPR3 MSI2 PIK3R2 ZSCAN10 DYNLL2 CROCC ATXN7L3 NONO GTF3C4 VRTN CECR2 DPYSL3 FGFR1
PARP1 SLC7A3 CD24 SEPTIN9 FUS XRCC3 CNNM3 AKT1 KIF26A MYH10 H1-10 FZD7 RAVER1 PHC1 CACNA1H ZFTA RPL35AP3 HNRNPA3 PELP1 MEPCE SF3A1 SNRNP200 PRPF19 NLGN4X WDR6
PYGO2 APH1A IGSF3 FADS2 BCR RPL13A MEN1 RPL8 NT5DC2 ACIN1 GTF2IP4 MAML1 RERE EPHA1 ULK1 ZNF618 EPHB4 PODXL DDX17 IGFBP2 SMPD4 CBX1 RTL6 CELSR2 NELFB
IFT140 CHDH TMPO ARHGAP33 DIDO1 RPL7A CTBP2 ZNF787 CIC SLIT1 RP11-164H5.1 LRATD2 TCF7L1 LRIG1 ZIC5 UBQLN4 POLRMT FBN3 ARID1A PPDPF SOX21 AIF1L GTF2IP1 CHD7 GSE1
WBP1 ZNF687 LIG1 KDM3B TNPO2 IGDCC3 ZBTB39 SRRM2 NUMA1 H3-3A HDGF PWWP2B GPC4 ERF TNRC6A RP3-461F17.1 SLC25A29 FNDC10 MEX3A PTMS NSD1 MCM2 KDM4A VAV2 SEMA4C
PLEKHA8 KDM4B EIF3C ZIC2 PRMT1 RPS9 NPEPL1 ZNF629 ZNF777 NOTCH3 H2AX CHTF18 PTPRF NUS1 SEMA6A CACNG7 DNMT3B NASP IGLON5 DLG3 PSIP1 SCAF1 HES3 PHGDH NUP210
WDR82 SMARCB1 ZC3H7B UBE2O MAP6 RBM10 ATXN2L ZNF554 PTPRS CBS CSNK1G2 CABIN1 POLD1 LARGE2 NSD2 UPF1 CIB2 HMGB3 RPS17 CENPB AP3D1 UNC119B ZNF496 IGF2BP2 CDC25A
